# BET1

Organism: Homo sapiens
Source: miEAA, NPInter mature

microRNAs (16):
hsa-miR-1914-3p, hsa-miR-508-3p, hsa-miR-1468-5p, hsa-miR-138-1-3p, hsa-miR-335-3p, hsa-miR-126-3p, hsa-miR-744-3p, hsa-miR-186-3p, hsa-miR-3188, hsa-miR-128-3p, hsa-miR-944, hsa-miR-1237-3p, hsa-miR-1236-3p, hsa-miR-627-5p, hsa-miR-211-5p, hsa-miR-466
